# GOMF_DIACYLGLYCEROL_DEPENDENT_SERINE_THREONINE_KINASE_ACTIVITY

Organism: Mus musculus
Source: MSigDB 2026.2.Mm, GO molecular function

diacylglycerol-dependent serine/threonine kinase activity

Members (17):
Dgkq, Pkn1, Pkn2, Pkn3, Prkca, Prkcb, Prkcd, Prkce, Prkcg, Prkch, Prkci, Prkcq, Prkcz, Prkd1, Prkd2, Prkd3, Smg1

Exact source: GO:0004697
